Set: TBX3
Species: Homo sapiens
Database: Harmonizome dataset JASPAR Predicted Human Transcription Factor Targets 2025
Description: T-box 3. This gene is a member of a phylogenetically conserved family of genes that share a common DNA-binding domain, the T-box. T-box genes encode transcription factors involved in the regulation of developmental processes. This protein is a transcriptional repressor and is thought to play a role in the anterior/posterior axis of the tetrapod forelimb. Mutations in this gene cause ulnar-mammary syndrome, affecting limb, apocrine gland, tooth, hair, and genital development. Alternative splicing of this gene results in three transcript variants encoding different isoforms; however, the full length nature of one variant has not been determined. [provided by RefSeq, Jul 2008] (NCBI Entrez Gene Database, 6926)
Link: https://ncbi.nlm.nih.gov/gene/6926
Set type: transcription factor
Association: target gene-transcription factor associations predicted using known transcription factor binding site motifs
Measurement: association by computational motif search

Genes (2500):
SYCE3, CSF2RA, H4C15, SLC39A13-AS1, TCP10L, SERPINF2, QTGAL, H3C7, CYB5A, ZKSCAN3, EPS8L2, EPX, GRK1, H2BC4, PAGE4, MOBP, SLCO1B1, SDSL, PAX2, ALG1L2, MOGAT2, OR1N1, KRTAP5-7, CYP3A7-CYP3A51P, SMOX,
CD300A, SASH3, PTTG1IP, RASGRF2, SGK3, DAG1, IL36B, IRF7, CHGA, AKR1C1, MUCL3, ACOD1, RTP5, ANKRD37, LYPLA2, PAPSS2, RBAK-RBAKDN, EIF5AL1, NUDT10, SLC19A1, TAF11L14, ALPP, ARPC4-TTLL3, POLR1A, ZNF761,
TAF11L2, USP32, SPRR1A, TMEM117, ROPN1, GPR25, LRIG1, DHDDS, HMGCL, TRIM6-TRIM34, PAPOLG, VDAC2, PDE8B, MEST, ZNF80, HOOK2, NUDCD1, PIKFYVE, DNAJC24, DCDC1, DCANP1, UGP2, GOLGA4, TCEAL6, ERCC1,
CDC6, TAF11L7, ARHGAP42, TSPAN16, SLC12A9, CD27, PKN1, OR51G1, SRFBP1, PTPRF, ZNF572, KRTAP10-11, PLEKHH2, CLTRN, SOX13, STING1, KLC3, KCNMB3, PAM16, OCM2, MTMR9, IGSF22, SYP, GPRIN1, TIRAP,
FBXO43, DNAJB8, DCLRE1B, CDC42EP5, SOAT1, MIA3, PGAM4, PTP4A2, LNCOG, SPDYE14, LEMD3, CCT2, EXO5, PIGU, TINAGL1, XAGE1A, ASMT, TBC1D25, FAM240A, ATP6V1G3, AKAP14, MRPL35, SSB, PBX2, NDUFV1,
MRPL33, PRSS58, CIMIP2A, XRCC1, PYDC1, THAP6, LINC02762, FLRT3, VPS72, HAS3, FCRL3, NPS, TMEM80, TANK, FOXD4L3, NDUFB2, OR52E2, IRAK3, ZG16, VCL, NSD2, CALCOCO1, KCNH8, SOFU1, OR2W1,
GZMM, PRMT9, PJA1, CUL9, ANKRD66, ABCG4, ZP4, OR52E5, LACRT, LGALS9, PSMA4, NUDT19, OR5K1, CLSTN1, EBLN2, COX8A, SOAT2, NR1H4, RCSD1, OR10H3, ETFA, UPK3B, IL36RN, RUNDC3A, VNN1,
DGAT2, GAD1, NPNT, FGFRL1, TAF11L6, TAF11L4, TANGO6, ZNF780A, EIPR1, PRCP, SLC38A1, SPINT4, ZBP1, CIB3, PLPPR2, SLC25A15, CXXC5, IQUB, RPP21, MTMR1, OR1D5, FBF1, ZNF439, GAGE12C, GAGE1,
GAGE13, GAGE12H, GAGE12D, GAGE12E, GAGE12F, GAGE12G, GAGE2E, GAGE2A, CAVIN2, JAGN1, TRNP1, EPHX4, WFIKKN2, CYB5R5, FYCO1, OR2T34, CNKSR1, PDE4C, CLPP, PORCN, ZNF660, RASSF3, UBE2Z, TEX13A, ARK2C,
PARD3B, EPHA3, TICAM1, STK4, OR52E8, COMMD4, PTCH2, GABRP, PGK1, STON1-GTF2A1L, NPIPA8, FAM47E-STBD1, ZNF865, APOC4, LSMEM2, MCEMP1, IL6R, OR12D3, OR7D4, KRTAP19-2, PPM1E, DCK, BECN2, PALD1, SEPSECS,
DNAH14, FCRL1, GALNT3, CWF19L2, SIK2, PLPP6, GMDS, ASIC1, PRAMEF33, SRRM3, PSKH2, RASGEF1B, KLHL27, SPINK5, PCDHB16, CDH24, HEATR6, GAGE12B, PCARE, HNRNPM, MZB1, TCP11L2, LONP1, KPLCE, MRPL43,
LIN9, DDX59-AS1, HSPD1, RNASE7, S100PBP, EDRF1, ZNF391, CDX1, CAPN10, ADCY2, CRELD2, DDB2, ARRDC2, NCF1, FAM236A, FAIM, TMEM35A, PKHD1L1, NR2E3, CORO1A, SART1, SH2D3C, OLFM4, PLAAT3, AGFG2,
STYXL2, RNF11, CD163L1, ASS1, NCEH1, MOGAT3, KRT7, RBCK1, STIMATE, STIMATE-MUSTN1, B3GALT5, BPIFA2, TP53AIP1, SLC38A3, GKN1, GNAI3, CALB1, TTC39A, OR10X1, OR4C13, FZR1, TFR2, ST3GAL3, HOOK3, SIRT1,
MDFIC2, CRB3, NANOS3, CCDC190, GGA3, CD226, H2AC11, DDX3Y, FFAR3, CXCL13, FASTKD1, RPS4Y2, CCDC61, RAET1E, CAPNS2, GARIN5A, NOMO1, TSSK4, SLC27A4, SCEL, DTX3, PAIP1, AREG, RGL4, LRRC66,
EGFL6, RIDA, RPL21, TRNAU1AP, ZFYVE16, TRIB3, TMEM178A, ITM2B, GOLT1A, GNAO1, PSMD9, NFIB, GLIS2, MC4R, PNLIP, NPEPL1, KRTAP2-2, PPT2, REST, VCX3B, FGD2, RNF8, SLC6A2, MAP2K6, GUCY2F,
RDH13, FOXD4L1, CYB5B, SFXN3, SPATA17, ZNF202, ATP6AP2, NFKB1, ITM2C, TMEM72, CHST11, CD22, CDK10, CD99, ARPP21, SULT1C4, AMMECR1L, TGFB1I1, RGPD6, DNPEP, PMF1-BGLAP, G6PC3, OR2A7, IL17B, ZNF169,
ZNF267, FOXB1, FAM110A, AMOTL2, WDR64, CBARP, MEX3C, CTNS, SHPK, MICB, XAGE2, NUCB1, CYP2C18, RBP7, UPF1, SEC14L5, XKR8, GPR52, HIF3A, GPR148, PDE6B, CDH15, OR10G3, LAPTM4B, ATP5MF,
ATP5MF-PTCD1, COX4I1, CP, RNF223, PSORS1C1, DCTN6, TRAF3IP3, ANKLE1, CTU1, SUSD3, RPL3L, H2AC6, HPR, RNF10, GPRC5A, TRAPPC9, GZMK, PLS1, KRTAP11-1, SLC1A6, MINDY1, PRUNE1, SERPINA7, ZCCHC7, JPH2,
NUDT5, AOX1, R3HCC1L, CXCR1, CCDC74A, ECRG4, G3BP2, ZNF730, POLR1D, TEX51, ARPIN-AP3S2, CHIT1, TMEM164, ZEB1, SPSB4, LNX2, GFRA1, ASB17, PCOLCE, GBP5, OXSM, GUCA1ANB-GUCA1A, AQP8, NAA40, MYLK3,
SOX6, CAV1, ARID1B, CDHR5, DDX10, ZNF282, BSND, NUDT1, MRM2, ZNF212, C5AR2, NCAPG, EIF5, TAAR5, GOLGA7B, ABRA, HPSE, DNAJB12, TPRX2, MAGEC1, TCF7L2, TLCD1, CNTLN, CRK, ANLN,
CNPY3, MSI2, EDN3, TGDS, GALNT15, DES, ZCCHC4, DDX11, SERPINB10, PRDM9, APBA2, MEA1, OR2D2, KIAA0232, HSPB8, KCNE1, VTA1, WNT8B, CERKL, NEUROD1, CES2, CIAO2B, EPAS1, FCSK, TMEM236,
BCL2L2, CMC4, SIRPD, RRM2, COMMD3-BMI1, LBHD2, LDAF1, CCN5, OR1M1, APOC1, CD160, LMAN2, MOB3B, DOCK3, RPL10A, LRIF1, ARF3, SOS1, TRPS1, PODN, LIMK1, SNRPA, APOBEC3G, VN1R5, OR51L1,
CAPN1, COL27A1, CCL28, PLEKHF2, MAN2C1, CLDN2, ADGRE5, CTRL, ZFYVE9, TBC1D19, SPATA46, GUCA2B, PILRB, GJD2, PXMP4, TMEM225B, INSC, CTTNBP2, OTOG, C1QTNF1, FDX2, NAV2, ADAM32, TRIM48, DENND3,
DDX60L, SIGLEC7, THAP3, CALCRL, ZNF30, ITPA, BCL2L13, SERPINF1, OR6C2, MS4A5, OR2A4, MYO1H, DNAH3, HELLS, FAM181A, PLA2G1B, SAYSD1, TRIM26, RFPL1, SCN4A, PARPBP, NUP37, RNF123, HEATR9, RPS6KB2,
OR5I1, LRP10, OR8U3, CALML3, NUP188, DOLK, ARL4A, CTF1, PGRMC2, VTCN1, ARG2, PCDHGA7, MTPAP, AGA-DT, SDE2, ZNF490, CCR8, IFNAR2, NRP1, CFAP73, ZNF273, CLEC18C, RFC5, BBLN, NRDE2,
ZNF483, ZNF587, APOBEC1, EI24, TATDN2, B4GALNT2, SLC25A37, SLC48A1, DEPDC7, ZNF233, FA2H, MAGEA9, CCR2, NDUFS7, TAF11L13, TMEM138, ATP7A, ZNF613, TMED7-TICAM2, SLC22A24, CFAP97D2, ERICH3, FCGR1A, SDCBP2, FAM234A,
SLC25A41, HM13, OR10V1, RANGRF, KRTAP5-2, MTX2, MESP2, DEDD2, ZACN, DNTT, EXOSC4, OLIG2, ODF4, VRTN, ABCD4, WDR43, LSM5, AVL9, CHEK2, PGM5, FAM237A, KIAA1143, FOLR3, C5, EHBP1,
OR6C70, GNAI2, SPMAP1, IL9R, FAM9B, TSSC4, WDR47, SRL, HPCAL1, HSPB3, OR5F1, FERMT3, GPR18, TAF11L3, NADSYN1, DHCR7, GNG14, TMPRSS11B, GTF3C3, SHFL, MLANA, TSPO2, MYB, USP37, LGALS13,
ADAD2, GAPDHS, GREM2, NSUN3, SERPINB7, STK17B, IL17C, PRB2, LRRC14B, PEX12, HS6ST3, ACYP2, ZNF831, PDPK1, MASP2, FCRLB, ZNF418, RBMS2, PAFAH2, TCF7L1, OR4A16, RCC1, CD1E, ATP13A2, TCEANC2,
ZNF574, B9D1, ZNF121, MED6, STAM, IL3RA, EIF2S1, SLC23A3, PTRH2, PPP1R1C, PICK1, OR2T7, GRK2, PRDX4, RFXAP, BEST2, RNF125, DLX4, PIDD1, ICAM2, OR51B2, SVOPL, CCDC169-SOHLH2, PNKD, PCGF5,
XKR9, PPP3CA, RRP12, PRPF38B, MALSU1, PWP2, DAZAP2, OR2C3, SLC4A1, ASAH2B, SCN10A, PMS1, ATP5MGL, SIRAL2, TPRN, BRDT, ALG12, SPMIP5, PLA2G4E, MAT1A, GAGE12J, KDELR2, ZNF446, KCNV1, ALPK3,
PLET1, P2RY8, DRC7, QTRT1, COASY, LYZL1, SLC30A9, MSH5, NHLRC1, UNC93A, NFILZ, ZNF727, TADA3, STXBP5L, SEH1L, PAPOLB, SDF2L1, DAND5, TENM3, MED18, SIRPG, TPGS1, PRR5L, TACR1, ZNF679,
FBXO34, OXSR1, UQCRHL, PHF20, OTULIN-DT, GPD2, KIR3DL2, TRIM49D2, XCL1, TMED8, SAMD15, DOC2A, ATCAY, ARGFX, LYZL2, TRMU, IQCN, HMGB1, GLI3, DDAH1, NKAPL, STPG1, OR4K14, FBXL15, SCNN1A,
KIF27, GPHA2, TUBB, CEBPB, MCM7, APOE, FOXR1, COX7A2, TRIM2, STARD6, MAGEA12, CSAG1, HPDL, UFSP2, ZC2HC1C, CLEC17A, SPINK13, POLR1H, CDK20, SLC22A13, SHMT2, NCOA4, NOLC1, MPV17, TMSB4Y,
SSR1, OR14L1, MSH2, ZBTB46, DPP7, QARS1, MMP28, ZNF701, SEM1, DYNC1I1, CACNG3, MYO15B, ATP6V0A2, AP1M2, TIPIN, OR51I1, POLD3, OSGEPL1, RPL35A, PPEF2, ZMYND11, MANBAL, LCE6A, WDR76, JCHAIN,
CLDN22, JMJD7, JMJD7-PLA2G4B, DNAJC6, OR51E2, OR51C1, CARD14, KLHDC2, LACTB, SIGLEC8, OR8B3, ZNF496, MCMDC2, TTLL3, OSBPL6, FES, NAMPT, IQCJ-SCHIP1, ZNF805, ITGBL1, PATE1, FARP1, GINS2, NAALAD2, PCSK9,
MYH2, KRT82, NOP53, ATP5F1E, DUSP28, SLC16A3, EFNA3, CYB561A3, ATP6V0C, OR2T35, EIF3E, EMC2, GLMN, GMEB1, SUMO4, VAC14, GP6, SSR3, PTAFR, CCL17, DDA1, DSG4, GALM, ZNF28, KIF15,
ZNF749, ECH1, PFKFB2, ACHE, NMRK2, TCEAL9, SGPP2, TRHR, ROPN1L, OR4K1, HMBOX1, INTS9, REP15, TUBAL3, KCNC1, DMAC2, APLP1, CNTNAP2, PMEL, MYH16, TRAPPC2L, SOX10, ADAMTS18, RGS14, UBA2,
CABYR, APOL1, RRP1B, CDKL1, CRYBG3, AS3MT, CREM, CUL2, FXYD6-FXYD2, NPAP1, ATF3, COL21A1, ARK2N, CRIPTO3, ARID3B, ACTN2, ABCG5, NT5E, LEPROT, ELK4, ANKRD42-DT, BEX4, ZNF616, GPR78, MAGEA8,
COL5A1, SH3RF2, MAP4K3, GXYLT2, DCUN1D3, LYRM1, ERI2, MRLN, MMAB, DSC3, LRRC34, LRRIQ4, PPIL2, KRTAP4-6, SELPLG, FCGR2A, EGFL7, PTMS, SMR3B, PRKD2, FAM81B, PRAMEF26, UBE4A, RPP30, TNFRSF1B,
SLC26A9, ALDH6A1, PRR20G, DHX34, FAHD2B, RHOXF1, MSMB, EIF3C, MYH15, DPEP2, CHRNB3, TEX36, CMTR1, WDR53, MRPL16, OR2M7, NOMO3, SPANXA2, SMIM29, TSC1, ANKDD1A, WNT3, WNT9B, LIX1L, CTAG1A,
TNFAIP3, GPAT4, CLDN12, TAS2R1, TTF2, KLF4, IL7, APOBR, PRR15, PRAMEF20, MGST3, KRTAP13-3, COQ9, CIAPIN1, HSP90AB1, RPS6KC1, BFAR, PARN, E2F4, SLC6A20, PDXDC1, CNGA3, RGS18, TRAPPC3L, CACYBP,
CPLANE1, TUBGCP4, ARHGEF38, RPP40, ERN1, PLEKHM1, FOXE3, IFT57, RD3, LBX2, PPARG, LPL, DDX43, FMO3, CEP295NL, MMP26, PRPS2, RIPK2, OR11H7, ATG7, OR10A4, LSM3, LIPT2, HRNR, GPR82,
PAGE2, ANGPTL4, OSCP1, CKAP4, RPS13, CD2, B9D2, NFAT5, H2BW2, SLC6A11, RNASEL, SUCNR1, TRIM15, TMEM204, OR51B4, REG3G, POTEB3, PAPLN, PHF8, ALDH1A1, IFT43, NOC3L, DRD2, ZNF583, DCLRE1A,
MICU1, GBP6, HMGCS2, OR13C5, LAG3, ADH1C, CCDC182, SYNGR2, ERICH1, ARL6IP4, GRIN3B, NPRL3, LYPD2, TOP1MT, VCX, ENTPD3, SLC61A1, TNIP1, DDX39B, MS4A2, CA8, CSNK2A2, BCHE, ZFHX2, USP30,
CCL19, MORN3, IFNA5, VSIG2, TSPAN4, TMEM191C, TMED5, CD1B, BCAT2, ATP6V0B, IFI35, NANOS1, CD36, ATP10D, RIPPLY3, TMPRSS7, MAP3K3, NRBF2, TRPV2, PDCD6, SPDYE6, TMEM270, IL22RA2, MYLK2, EXD1,
CHORDC1, PWP1, TOR4A, ANO5, ABHD12B, PNPLA6, SYNE2, PNLDC1, CDHR2, HSBP1L1, SMIM35, MAP2K5-DT, TFDP3, CCDC160, DUSP19, PXYLP1, SLC44A5, CABP5, CIBAR2, DCAF8L2, CDC20, NRSN1, CERS4, TMEM67, GNB5,
CCR7, ZNF276, ACTR2, TELO2, GRIA1, GNAI1, PNCK, SMPD1, SERINC3, TMEM128, BTBD8, BNIPL, RCAN1, CIC, HNRNPCL4, SCN2A, ETFBKMT, PPM1M, CDC123, SUPV3L1, FCRL4, ZNFX1, NDNF, LRBA, DIAPH3,
MAP3K7CL, IGLL5, NME7, BLZF1, OR52A5, OR51V1, PSEN1, FRMD4A, PHOX2B, CHP2, VPS45, PCNX1, ABCB11, DPEP3, MRPS10, SIGLEC16, SLC25A17, SPACA5, PLA2G4F, PLCE1, WFDC2, SRCAP, ASIC2, ZBTB16, ECM2,
ITGB3, MT1HL1, DGKQ, SYNPO2, ITPRIPL1, CDCA3, ALDH1A2, CYP4Z1, ARID3A, WSCD1, AMPD3, HAT1, KLF5, DAPP1, ESR1, KIR2DL4, LARP1, BICRA, LOXL2, SFT2D3, OR5P2, ATP6V0D2, KMT5C, OR8B4, DNAJC1,
FAM50A, PATJ, ZNF74, OR56A4, OR1J1, KCTD2, TMEM181, EEF1AKMT3, CYGB, CDRT15L2, ACOT2, REL, RASSF7, H2BN1, MAPT, GPR152, CYFIP2, METAP2, EIF3B, SPMIP9, TMEM213, SACK1E, FCGRT, FUT5, RAB4B,
PLIN4, CLEC4A, CUL1, PNMA5, UGT1A6, LRRC52, CRPPA, SEL1L, EVI5L, ZNF69, THRSP, SANBR, TRIM42, PIK3C2G, SNX12, B3GNT5, PLA2G4B, CD320, KRTAP13-1, TFPI, COL13A1, LACTBL1, LPP, TUBA8, SIGLEC9,
TMEM88, CAVIN4, TTC12, MRPS22, OPALIN, CCDC183, NPPA, ZSWIM1, ITIH5, GML, TMEM91, TEKTL1, KRTAP21-1, OR5M3, MLIP, SFXN5, MAMSTR, USP5, DNHD1, KIR3DL3, KIN, CHAMP1, DLC1, FIGLA, MFAP5,
TRIM72, GLYCTK, ALOXE3, TOX4, KIF4A, PSG6, TMIGD2, CASP12, EGLN2, CCSER1, SLC13A2, AK4, OR10S1, RFX6, PTPN1, EEF1A2, TNNI2, ZFP1, ST6GALNAC3, ITIH2, ETS1, CTPS1, DEFB135, SLC22A9, NAT8,
SLAMF8, CNPY1, PHF3, NME1-NME2, LARP4, SSBP3, MAPK14, PTCH1, SALL4, CNTD1, COA3, FLACC1, IL2RA, DNAJB4, AGAP3, KDM4C, OR14A16, COX7B, ZNF441, OPTN, PLN, ADAMTS3, PTPRE, SIDT2, EXOSC8,
CFAP92, ANKRD54, LETMD1, SLC66A1, CHRDL2, CPSF4, CHRNA5, SEC16B, TMEM235, PILRA, EPS8, RAD51, MACIR, YIPF6, CATSPER2, DHTKD1, MGST1, OR4F17, ZNF853, TJP3, CEMP1, KRTAP5-1, ZFYVE1, DHODH, BOLA1,
H2AC21, DEFB136, HOMER2, ATXN7L2, ATP6AP1, HS6ST2, FDFT1, TERF2, GREB1L, UBE2I, SBNO1, PCDH7, ARHGAP27, ST8SIA2, FGB, TBX10, DLEC1, SCN7A, ZNF429, ACSM1, SRP19, LTF, POP5, MAP4K5, MXI1,
RAB41, SLC30A3, DNAJC5G, UGT1A5, GLIPR2, SAXO5, FCN2, HVCN1, FFAR2, CDHR4, AKIRIN2, SCAPER, OR12D2, SIN3B, KCNAB2, PRSS8, MPZL3, RPH3A, GAB2, RAG2, PRADC1, P2RY13, SH3GL3, TMEM121, ABCB8,
KCNJ1, GPD1, ZNF551, MED30, ZFP90, CER1, PTCD1, TM4SF19, LY6G5B, CIB2, IDH3A, AAGAB, TLE3, BANF2, EXO1, EMC10, PDE1B, IFITM3, ATOH8, GP1BA, GALNT8, NTHL1, TMEM174, FSCB, BATF2,
TULP4, NAPSA, KDELR3, FRG2C, CCZ1B, PLOD1, SYMPK, ABRACL, FAM90A1, SLC4A3, MTG2, GDF3, CCT7, POLR2J3, COX4I2, IGFL1, SLC9C2, MYRFL, SMPDL3B, XTBD1, FSIP1, SPATA19, NPEPPS, PI4K2B, VPS52,
RPS18, FAM180B, EHD2, SPIRE2, RPA4, ANKRD12, MINAR1, APOH, NOSIP, CRISP2, HLA-A, USF3, USP43, HCK, APEX2, BPI, OR2C1, CSP2, DNAAF3, CLUL1, MUSK, NOL6, UPB1, ZSWIM9, APOC3,
SH3GLB2, ADCY5, FOXA2, GCNT3, SFXN4, RSPH9, TAOK1, POLR3C, RNF115, BNIP3L, SRP68, PPP1R2B, RFPL4A, PRKCQ, TLK2, PPP1R17, CCDC30, CCL25, SRC, THAP9, MT1B, RASSF8, OR2AG1, ZNF627, ELOF1,
TMEM144, APOL5, CTNNA2, TEX13B, SCGB1A1, AGPAT1, RNF5, SPNS2, CLHC1, BBX, SHLD2, HKDC1, MOXD1, SLC38A4, SLIT3, RNF148, PPT1, TYW5, TGOLN2, GPAT3, MAGEC3, CROCC, TRIM33, POLR2G, KCNK16,
MRAS, OOSP2, OR3A3, ENY2, ABHD16B, CFAP418, TNN, ANKRD7, DNAJC10, PLXNB1, CDH23, GABPA, ZNF737, CLPSL1, TP53INP2, LCE1B, SPATA1, CDR2L, IL17D, CTDNEP1, OR10P1, WDR73, LOC100288966, MUTYH, KRTAP1-4,
ARHGAP19, ARHGAP11B, ARHGAP11A-SCG5, MED11, RHOC, TMEM31, HS3ST4, SLC9C1, SPCS3, FBXL6, BBS2, FBXO9, MFSD11, SEL1L2, SLN, TDRD7, SLC2A10, PRDX1, CDK18, PKD2L2, CCDC9, ZNF16, MRPL4, PRRT2, CPLX2,
CMBL, GIPR, MAGEB16, GDE1, RBMS3, ENPEP, RBBP6, AIFM3, DDX60, SINHCAF, TIMM9, WDR90, NDUFAB1, DUS4L-BCAP29, TSTD1, CA4, WHRN, GARS1, FABP4, MCM10, SSR4, BZW1, CCDC63, BRIX1, DUS4L,
HJV, SNCAIP, KIAA0040, ZNF593OS, PAX4, TENT5D, SERPINA9, DNAJC2, SLC25A45, PIK3R4, BPIFB4, PCSK5, PLRG1, CFAP107, SMIM31, SCHIP1, OR14J1, DPEP2NB, CAMK2B, HEPHL1, ZFAND6, FDPS, CIROZ, PTPRJ, RELN,
CASQ1, ZNF501, CSRP1, SLC13A1, PRRT3, CNOT9, LINGO2, DEFB124, KTN1, OR12D1, SMIM26, LHX8, PIP5KL1, SLC9B2, RAET1G, STRIP2, CD44, ATOH1, SPON1, SPATA2, TBC1D3G, DUT-AS1, IMPG1, C2CD2L, MFSD1,
PDE5A, VPS11, BRD9, TRIP13, CHTF18, MRGPRE, FECH, PAEP, SERINC5, MAPK7, TM6SF1, MACROH2A1, VSIG8, ARID5A, FILIP1, TMCO5A, POLR2F, CIRBP, RNF144A, METTL13, TRAPPC1, CNTROB, CTSL, OR2F1, CAND2,
SYCE2, BUB1B-PAK6, SPINK7, KRIT1, ANKIB1, TMPRSS11D, DLG1, NBPF11, HS3ST2, OR5W2, THOC2, PRX, SPAG16, DBNDD2, TIGD4, FCHSD1, UBL4B, HTRA2, ZNF525, GPS1, CELA2B, EBF4, DMRT3, CHRND, DIDO1,
ZNF268, STK16, GLB1L, SPRYD7, SEMA4A, RABGGTA, RIPK1, OR2T6, SCARA5, COX11, STXBP4, CCL22, NFASC, TSG101, CCDC47, CNTRL, SLC6A19, ARMC9, KLKB1, NR2F2, UNK, ABCB1, ZNF138, VANGL1, RHD,
ZNF33A, VPS51, RGS8, KLK8, PEAK3, KLHL6, NFKBIB, TIMP4, NPY4R2, PSKH1, TLE5, DOCK8, OR5AL1, BLTP3A, S100A6, GALNT17, LY6G6C, COLEC10, AMN1, ISLR, OR10T2, WSB2, AEN, HOXD13, IMPDH2,
PCDH10, ESPNL, GAR1, UBE2L5, DDX1, C5AR1, LYPD4, EXOC3L1, MRPL54, FNDC7, RTN4R, FAM170A, EPN3, IQCK, ARHGAP31, NIPAL1, GPR26, SNRNP70, CRNN, BTF3L4, BDNF, SACK1H, PDHX, ZNF467, OGFR,
IL2, OR2M2, RARRES1, ATP11B, BTBD17, ALG10B, TCHHL1, KLHDC10, TC2N, DAGLA, FBXL7, XDH, KRABD5, XRCC4, KREMEN1, IGSF9, TMEM120B, MTFP1, OR2T5, HOXD9, ZSCAN12, ATXN2L, OLAH, SULT6B1, SPOCD1,
CEP162, HNRNPH3, APOBEC4, GPR107, G0S2, TMCC1, RUNX1, MLYCD, AVEN, TBC1D3B, TBC1D3L, CPXCR1, MYO1G, TMOD4, SCYGR2, CEACAM21, FBXO27, IL2RG, TSPAN7, IFNA4, TNRC6A, FAF2, TPSAB1, NAXE, CENPVL3,
CENPVL2, CYP20A1, CNGA2, NICOL1, IFT88, RHOV, IL32, MRFAP1L2, OCRL, SPDL1, SACK1D, MYOZ2, PAX5, SPRR4, NTNG2, BLVRA, SPG11, KRT16, CD48, POLM, CAGE1, RIOK1, OXLD1, CCDC137, PBOV1,
LACTB2, ZDHHC15, FBXO3, FRMD8, CCDC62, SLC11A2, SLC71A2, TTPAL, HPS6, HLA-DOA, TRIM39, DRP2, CTRB1, POLR2H, HAUS4, TOM1, SYTL5, TLR8, SCP2D1, VGLL4, IKBKE, SCAND3, DBNL, MYORG, FBXL2,
NELFCD, FAM170B, KCNJ13, DUOX1, MTAP, TMEM231, VPS18, MAGEA2B, MYO7B, STARD3NL, DHFR2, GPC2, DCAF13, SRR, ADIPOQ, TSPAN32, FBXW8, COL4A2, ST3GAL5, DNAJC15, TXNL1, RNASE3, FAM32A, NCKAP5L, CMTM1,
KRABD2, STK38, IGSF23, PHGR1, BAD, FXR2, COPG1, DDX19A, ZNF600, SETD9, SLC12A2, RNF185, SLC25A32, LDHD, SNRPF, OR8K3, SEMA5A, OR10J5, CCDC86, SENP2, PROC, ARHGEF4, FFAR4, KCTD11, NOX5,
CFAP96, TBXT, MYADML2, CD3D, FGFR1OP2, MDFIC, INTS13, GAPVD1, PDK2, ANKRD6, FAAP24, SLC45A4, ANKHD1-EIF4EBP3, UCP3, PSG8, ABTB3, ACR, TBCC, CNOT10, CD300LD, SLC8B1, UBE2D4, URGCP, PRELP, HINT3,
ACTRT1, FTHL17, MKRN3, ICE1, CUTA, DRAM1, CHRNA4, RABIF, MAPRE2, ACTR6, MAGED4, MCOLN1, REC8, BRIP1, ZSCAN10, IFNL4, ROS1, KRTAP24-1, SLC29A3, EVPL, HSPA2, RAET1L, DNAJB6, RERG, LRRC47,
EPHB1, CD300C, HYPK, MCHR2, DDX20, KCNK4, ACBD4, UBAC2, ZNF708, FRMD6, FHAD1, ZBTB44, LOXL1, LRRC31, SNRNP40, ADGRF5, NCAN, SNX30, GIPC1, KCTD7, FAM156B, DNAJC30, BUD23, WDR5, CST9L,
FANCG, COX7C, ZNF304, BEST4, OR52B2, RHOBTB1, HSBP1, GINS4, PTPN11, SMIM5, TMEM247, SLC16A5, TESMIN, TSPAN15, CLDN6, SELENOW, TXNDC2, HNRNPLL, NUP35, EVI2B, ZNF479, BRSK1, NAA15, OR52I2, TOR1B,
LCE1E, MAGEB6, TCN1, SYNC, DNAH12, TMPRSS4, TAC1, PTCHD4, AAMP, NPIPB15, ZNF85, CRYBA1, CLCF1, STUM, PTGES2, CCL23, CCDC117, STMN4, CADPS, STEAP3, GNGT1, TRAK2, EME1, MRPL41, HERPUD1,
OPN1MW3, LDHAL6A, ZNF776, PRPS1L1, IL21R, OR6C65, CLNK, NTMT2, NPIPB13, PRICKLE1, ITGA6, GTF2F2, NCR3LG1, KCNE4, NDUFC1, HYLS1, RPL13A, OCSTAMP, CDH11, FMNL2, GJA1, ZBTB21, CLPS, ACOX3, LAIR2,
SMARCA4, GTPBP8, TXNRD1, USP25, GRIK4, CD74, APPBP2, UBE2Q2, CTR9, TRAPPC13, SHLD3, CD19, CMTM3, SLC37A3, RAB19, SYDE1, MYLIP, DCAKD, KLK1, CUL4A, GPR20, SLC22A31, BLOC1S5, STK36, RNF25,
SRRM5, PUM3, PLXNA2, MICAL1, ASAP2, OR51A7, PAWR, MDN1, NDST1, GOLGA6L9, NUP93, SLC25A19, XAGE5, MICALL1, VWA3B, ABCG2, FBXO6, DDRGK1, IMPACT, TMEM141, HLA-DQB2, SAGE1, CALR3, PARK7, MT1F,
CCDC200, PRMT6, SQOR, CUL5, SHISA7, PLIN3, ASCC1, SDHA, CCDC127, RCCD1, RTL1, TPRA1, TSPAN17, IFNGR2, ARHGEF7, PET117, CPSF2, PIP5K1A, AZIN2, HMGXB3, SLC29A1, TIMMDC1, STAP1, CLIC6, PADI2,
OR4K2, UBR7, GON7, RBM3, RHCE, GAGE10, DAGLB, LLPH, DKK2, FOCAD, EVC, LUC7L3, OR5H6, MKKS, POLR1B, KBTBD12, PRC1, OPTC, PTBP1, RPS27A, DEFB129, AGAP9, CROCC2, SDHD, TIMM8B,
YWHAZ, VSIG10L, C4B, REEP3, C4A, STK17A, DMBX1, MAP3K4, GTF2A1, PKIA, ASB4, SYCP2L, CSTB, GNG2, TRPM5, CBLL2, SRP54, DDX47, CSNK2A2IP, AGAP5, PRSS16, TRIML1, OR7A17, OR7G1, UCN3,
ARHGEF9, GPR32, CD276, MID1IP1, HCRT, WIPI2, PADI4, ARPC1B, SPEM1, HSD3B2, PRRX1, INF2, RTL3, MGAM, FAM174C, KRTAP26-1, AMY1A, ESPL1, FGFBP1, OOSP4A, CYP4X1, KRTAP20-2, GGT6, OR4K3, ALKBH5,
BTN1A1, ZNF37A, PTPN20, TMEM74B, UPF3A, PRSS41, AZU1, CENPC, TVP23C-CDRT4, SLC29A2, ACP5, RTP1, SRF, ZBED2, ACSM5, THEMIS2, MED31, SLC9A8, MAP2K1, DPPA4, ZNF804B, XKR5, CASC3, LRR1, DOLPP1,
SAXO4, PGBD1, ERBB4, PCGF2, PWWP3A, DDTL, DMRTA1, KCNC3, TRIM28, STRIP1, PALM, CRABP2, CCNQ, SLC11A1, FBXO40, ISG15, FCGBP, DDR2, RND1, GHRH, HIP1R, DEFB4B, RETN, CMTM2, DPF2,
RELB, SPATS1, CENPS-CORT, CA3, CHD9, SYSRN, TMEM135, ZNF790, GRAMD1A, PNMA6E, TOMM40, BOD1, CD200, DBH, STK11IP, PSMD11, KLHL1, KIF5C, KIAA0586, ST6GALNAC5, DKC1, WTAP, SLC1A3, PIK3AP1, PYY,
UBE2G2, CACNA2D4, RNF133, FPR2, DPF3, GSPT2, CDH22, POPDC3, APOBEC3D, RBM34, PRSS2, GNA11, HSD17B7, KIRREL1, HASPIN, CCNT2, CHMP4B, RAB28, TNMD, TXLNG, EYS, ZNF181, OR1E2, VPS26C, CAPZA2,
ITPRIP, NPB, MAL2, FBXL4, MVK, RPF2, KANSL3, FER1L5, RPS10, RPS10-NUDT3, ANKRD44, GET3, MMAA, A2ML1, BICRAL, KLK12, SYNJ2BP, SYNJ2BP-COX16, PGAP3, OR4L1, CLDN1, CLDN16, EQTN, TACC1, SULT4A1,
GALNTL6, SHBG, BMP5, AFF1, ZNF219, AMBP, ZC3H4, CHTOP, HMGCS1, MRPS27, MRPL3, POMK, RAD52, ERC1, AARD, HOXA6, NFATC2IP, DTHD1, PTGER3, NDUFB1, KXD1, EFCAB6, MCUB, UBN2, LRRC18,
CAMTA2, ZNF160, SLC5A11, PARP8, TEX13D, ENO2, PRR22, BDH1, MPO, PCMTD2, TEKT1, PPP1R12B, MFAP1, HDHD3, TMPRSS9, SV2A, OR9Q2, UQCC3, TFAP2C, RPS11, NRL, MOG, OTOGL, OR10G2, MAP3K11,
EXOSC9, STX3, PGA3, SERPINI1, PDCD10, LGALS7B, HINFP, ARMH1, ADAM20, ERBIN, STT3A, MLST8, NUDT21, ZBTB48, CD2BP2, TOMM20L, PWWP2A, TMEM233, CCNB1, ADGRA2, APOO, CLDN8, TEKTIP1, RANGAP1, ZNF735,
JAKMIP1, KIF7, AP3B1, DYRK1A, LITAF, ZNF155, INSL4, ANXA8L1, MPHOSPH9, RASD2, PSMB7, TEX30, CSNK1E, RGPD1, LTA4H, OR6Q1, ATP1A2, GM2A, TMPRSS3, MAGEA1, UBE2D3, SELENOP, RIMBP2, ARMH2, NARS2
